Organism: Drosophila melanogaster
Source: FlyBase gene groups

Members (44):
CG30340, ETHR, CG32547, CG4313, TkR99D, sNPF-R, PK1-R, Lgr3, moody, Tre1, AstA-R2, NPFR, AkhR, MsR2, RYa-R, Lgr1, PK2-R1, CG13575, CrzR, FMRFaR, TrissinR, PK2-R2, CCHa2-R, SIFaR, AstC-R1,
rk, CCHa1-R, Lgr4, MsR1, CCAP-R, AstC-R2, CG13995, CapaR, CG33639, CCKLR-17D3, Proc-R, SPR, CG13229, TkR86C, Lkr, CNMaR, CCKLR-17D1, CG12290, AstA-R1

Gene group: Class a gpcr neuropeptide and protein hormone receptors (NPR)
Identifier: FBgg0000195
Parent terms: subgroup of Class a gpcrs (GPCR-A)
